TG(18:1(11Z)/20:5(5Z,8Z,11Z,14Z,17Z)/18:1(11Z))
Homo sapiens, Harmonizome dataset HMDB Metabolites of Enzymes

Link: http://www.hmdb.ca/metabolites/HMDB49618
Set type: metabolite
Association: protein-metabolite associations by manual literature curation
Measurement: association by literature curation

Genes (34):
- APOA1 (apolipoprotein A1)
- APOA4 (apolipoprotein A4)
- APOA5 (apolipoprotein A5)
- APOB (apolipoprotein B)
- APOC3 (apolipoprotein C3)
- APOE (apolipoprotein E)
- CD36 (CD36 molecule (CD36 blood group))
- CEL (carboxyl ester lipase)
- CES1 (carboxylesterase 1)
- CETP (cholesteryl ester transfer protein)
- CPT1A (carnitine palmitoyltransferase 1A)
- CPT1B (carnitine palmitoyltransferase 1B)
- CPT2 (carnitine palmitoyltransferase 2)
- DGAT1 (diacylglycerol O-acyltransferase 1)
- DGAT2 (diacylglycerol O-acyltransferase 2)
- LIPA (lipase A, lysosomal acid type)
- LIPC (lipase C, hepatic type)
- LIPE (lipase E, hormone sensitive type)
- LIPF (lipase F, gastric type)
- LIPG (lipase G, endothelial type)
- LPL (lipoprotein lipase)
- MGLL (monoglyceride lipase)
- MOGAT1 (monoacylglycerol O-acyltransferase 1)
- MOGAT2 (monoacylglycerol O-acyltransferase 2)
- MOGAT3 (monoacylglycerol O-acyltransferase 3)
- MTTP (microsomal triglyceride transfer protein)
- P4HB (prolyl 4-hydroxylase subunit beta)
- PLB1 (phospholipase B1)
- PNLIP (pancreatic lipase)
- PNLIPRP1 (pancreatic lipase related protein 1)
- PNLIPRP2 (pancreatic lipase related protein 2 (gene/pseudogene))
- PNPLA3 (patatin like domain 3, 1-acylglycerol-3-phosphate O-acyltransferase)
- PNPLA4 (patatin like domain 4, phospholipase and triacylglycerol lipase)
- SLC27A1 (solute carrier family 27 member 1)
